Organism: Homo sapiens
Source: ChEA3 tissue library, endocrine glands
Content: genes co-expressed with the factor in samples of this tissue

Co-expressed genes (300):
IPMK, GREM2, PTN, GATA3, PVALB, CASR, PAX1, RNF217, VMO1, RAPGEF5, PCDHAC2, CRACD, PPM1H, SYCP2L, PCDHAC1, TM4SF5, KIF13B, RAB11FIP5, FOXL2, NLRP5, TINF2, GCM2, CD109, ADAM23, MCC,
SGK1, PTPN23, MYO5A, CCDC86, OSGIN2, EPHA7, SLC36A1, KLF17P2, SMKR1, CXCL16, ESRRG, LRRC61, FBLN1, CHRNA4, CISD1, TDRKH, MAFB, DCAF12L2, EPOP, MORN5, DMRT2, CADM4, FRMPD4, KANSL1L, PLCL1,
BSPRY, SPTB, HMGXB3, EPB41L3, HSPB8, ACSL3, RCAN1, CD59, ADGRG2, EMX1, DIRAS1, FAM107B, PRLR, DSC2, NDRG1, GCNT1, MSX2, CFAP95, ENPEP, ARHGEF37, RAB15, ABLIM3, PLAT, SLC7A8, PLCB1,
ANKRD34B, TNFSF10, BX842568.1, ROR1, GPR162, LRP10, NCKIPSD, KL, AC006994.3, SLC7A7, RTN1, DSG2, ZNF664, YPEL2, ATP7B, C10orf71, RAB19, RP11-1223D19.5, GLTPD2, ZBED10P, KIAA1549L, DOP1B, SCRN1, NUCB2, DNAH11,
KCNJ13, RALB, SV2A, FILIP1L, LGI2, STK38L, TMEM61, AC013461.1, GPR160, CGN, SLC4A2, SYK, PLA1A, FAM25C, FGF19, ETS2, IL17RD, RP1-128M12.3, SOCS2, SYNGR3, PLA2G4A, MICOS10-NBL1, MGAT4A, SLC17A5, TPSP2,
DENND1C, STEAP3, RLN1, LOC102723475, PACS1, EPN3, PIK3C2G, LYNX1, ACVR1B, SEPTIN5, KLHDC7B, GAD1, ARF3, TNFRSF18, CD4, SYT12, EFNB3, ANXA7, H1-0, RP11-407N17.3, ESPN, ITGA2, ANO6, ARHGAP44, ELOVL2,
ITGAV, SPOCK3, PDZD8, DCTN1, HCG4P3, ENTREP2, MYO6, PLP1, LYPD6B, CLIC6, PRKCG, VDR, TANC2, PGCKA1, COBL, S100A11, CRIM1, MAGEE1, STXBP5, ALDH3B2, AFAP1, GIGYF2, ACTN4, ZBTB45P2, PLEKHF1,
RAB6D, PGM5P4, GLS, GUCY1B1, LRRFIP1, MBP, WI2-1896O14.1, SPATA17, TBC1D1, B4GALNT4, HCAR1, NUCB1, DMRT3, SELENOI, SCAMP5, PTGES, SIGLEC5, BX842568.2, GMIP, ATP6AP2, MICALL1, EHF, ATP5PBP5, RAB6C, SREBF2,
EZR, ARL6, KIF5B, FMN2, EEIG1, WWP1, MAGEB17, PYGO1, EIF2AK1, FBXO2, CLEC2L, IRX3, CHGA, MAP7, RAB17, SLC9D1, ADAM9, ZMYND15, CANT1, PDGFC, HSFX1, CTPS1, UPK3A, CFB, CLTRN,
RP11-651K21.1, RELL2, TMEM185B, ID2, ALOX12B, PIEZO1, TC2N, STT3A, RTKN, TGFBR3L, XXBAC-BPG116M5.17, ABCG4, POU2AF2, KIF3B, CHDH, ENAH, TMEM127, EFCAB14, LACC1, PLA2G3, CFAP144, OTUD1, EPHA1, PRR18, C11orf91,
FUCA2, TMED10P2, CNNM3, PRDM4, ARTN, LAMA3, INPP1, N4BP3, ATP1B1, CDC50A, TJP2, TAB3, POU2F3, TNIP1, DNMBP, AC079325.6, B4GALNT3, RETREG1, PTPRD, TRIM47, CLIP1, PTH, TEAD2, SACS, TAPBP,
CTD-2547E10.3, MSS51, EPGN, FAM171A1, HMCES, EMILIN2, SPMIP3, AHCYL1, PPP1R3B, MYO1D, DHRS7, EI24, NXPE2, LANCL1, MT-ATP8, NEXMIF, PHC1P1, NLGN2, SPAG1, DMTN, COL26A1, SLC38A2, ROR2, YPEL5, TRAF3

Transcription factor: SIX1 (SIX homeobox 1)
